Organism: Mus musculus
Source: DIANA-TarBase v9

Targets supported by HITS-CLIP (7):
Ckap5 Cox11 Npepps Rac1 Rbms1 Satb1 Zbtb37

microRNA: mmu-miR-3097-3p
